Organism: Homo sapiens
Source: ChEA3 tissue library, lung
Content: genes co-expressed with the factor in samples of this tissue

Co-expressed genes (300):
ZNF66 ALG14 RPS3AP46 SLC25A48 AC002429.5 CELF5 GCM1 OPRK1 RIPPLY3 CDKL1 MYH7B SFI1 FAM76A ZNF284 EMX2 CTD-2062F14.2 NOVA1 ZNF285 FOXB1 AC083899.1 MSX1 RPS2P45 GPLD1 NIFKP4 USP27X
RND2 AC091493.1 CELF4 RP11-503N18.5 ABC7-42418200C9.1 CPEB1 SCLY AC004386.4 FAM110D TCEANC SLC4A1 PPIAL4G SLC15A1 SYCP3 ZNF414 GPR35 BCL10 RP11-350G24.2 MTHFD2P1 POM121L9P FKBP9P1 CNR2 RPLP0P2 IBA57 DAW1
PPIL6 TMPRSS11B IL1RAPL1 MAPKBP1 RNF150 SERAC1 ETFBKMT KB-1980E6.2 SIX3 ADPRHL1 BAG4 PCDHB1 RHD EBF1 ADAMTS18 TBR1 DPP6 AMER3 SLC26A4 CCNC SYT12 LGI1 RP11-628J14.1 ADRB1 CCNDBP1
DSTNP1 GRIA4 NKAP TCEANC2 BPNT1 ICA1L ZNF578 HINT3 OR8B5P CRB1 AC074141.3 DUSP19 SCUBE1 ARK2C AFMID LILRA5 AC008686.1 FANCD2 MOBP RP1-296G17.3 MIR9-1HG ASGR1 CICP27 SPMIP5 ATP8A2
ZNF492 PGBD4 CSF2RA ANKS4B SLITRK2 GAN TRMT9B ZNF688 LYPD4 ZNF333 PCDHGB6 BROX SUZ12P1 FBXO48 RP5-928E24.4 ARIH1 UBTFL11 SRGAP2B HS3ST3B1 KLLN SENP2 CCL16 ZSWIM1 MICA RASA4B
ZSCAN5A MDGA2 ZNF268 TLCD2 SLC30A7 NUGGC TRIM72 STAR RP1-34L19.1 AICDA EFR3B CFAP251 PCBD2 UBE3D GPATCH2 NPFFR1 IFNL3P1 MAS1 SULT1A1 RP11-252A24.2 C5orf63 FIS1 REX1BD ANKRD62 FUT2
TMEM41A USF1 XPNPEP3 DNAJB5P1 MEIOC MON1B HMGN1P14 GSTO2 ZNF483 EXOSC6 PPARA PTGIR TEDDM1 RP5-994D16.11 SIAE RRN3P3 CDH4 ST8SIA1 FOXP2 RAD52 LRRC37A CNGB1 TSPAN10 SLC5A5 PAK5
PEAK3 KCNMB4 FGF18 LRRC37A9P AP1M1 SCRG1 ZNF320 ACP7 ANKS1B KIN CRIPT RP11-123C21.2 CTC-479C5.12 BLTP3A RSRC1 TOX4 DPF3 RP11-329N22.2 TTC39C ZNF3 PSPN WDR31 PM20D2 TTI2 DCAKD
FBXL17 LRRC74B KXD1 KCNJ3 AQR FAM234B H2BC26 ZNF969P HAUS2 METTL16 PXYLP1 DACT3 RP11-638L3.4 KIF3B BCDIN3D DR1 NT5DC3 GTF2IRD2 RPS6P21 CACNA1E SLC24A4 MIGA1 MS4A10 EFCAB11 HAUS5
ANKRD13D FAM110B KLF15 ZNF652 RP11-124D2.7 CTD-2369P2.10 RP11-354K4.1 ADNP CRX SLC16A10 NTNG2 FMR1 PSD4 TIMM50 GDF7 TAF8 SKIDA1 DNAL1 SLC25A45 ZBTB25 IPO5P1 S1PR3 ZFR2 POLN FEM1A
NPHP1 RP11-566K19.12 LASP1NB RP11-333E13.4 GDF11 HTATSF1P1 ELAVL3 IL5RA FGF8 LRRC2 GPR85 ACVR2B VPS53 LRRC4C RPS20P22 SLC28A2 U2AF1L4 NOVA2 XYLT2 PGPEP1 ERLIN2 DCUN1D3 FOXI2 PDZD7 CORIN
DLX6 PLEKHJ1 PTCH2 RPL5P20 PDE11A ENPP1 PMCHL1 GDPGP1 ZNF891 TAF1L MMS22L SLC36A2 RP11-15G8.1 MARVELD3 MAPK9 LLNLF-187D8.1 RP11-368M16.6 RP11-113I24.1 RPL7L1 RPSAP36 AC006509.4 SAG AP000797.2 PSMD7P1 DLEU1

Transcription factor: ZNF286B (zinc finger protein 286B (pseudogene))
